Organism: Homo sapiens
Source: Rat Genome Database disease ontology annotations
Evidence codes: ISO sequence orthology

Genes annotated directly (1):
- CYP1A2 (cytochrome P450 family 1 subfamily A member 2): ISO from OMIA PMID:14744947

Disease: Phenacetin O-Deethylase, Deficiency of
Identifier: DOID:9007703
Synonyms: Phenacetin metabolism, defect in
Parent terms: is a inherited metabolic disorder
